PRDM4 (PR/SET domain 4)
Homo sapiens, ChEA3 tissue library, breast

Content: genes co-expressed with the factor in samples of this tissue

Co-expressed genes (300):
RWDD2A, RNF121, MOAP1, DCLRE1B, TDG, TWF1, PRMT6, ZBTB2, C19orf81, RP11-235E17.5, RP11-548K12.9, BRDTP1, LRP4, UBE2DNL, SGF29, GRM8, RP11-140I16.2, RPL19P1, PCNPP2, TSEN15P1, FAM43B, CASP1P1, RP11-235D19.2, AIFM1P1, CTBP2P5,
RBPJP7, RP11-263I1.1, RP11-168P6.2, CTD-2151A2.2, RP11-170L3.6, RP11-366M4.12, HNRNPKP3, FBXO5, RP11-270B14.1, ELK1P1, AC074367.1, VN1R6P, GAPDHP57, RP11-208C17.4, PDCL, OR8B10P, GNPNAT1, OR4U1P, RP11-81A1.3, RP11-34H11.6, DRP2, LYSET, MEP1B, NRAS, EVPLL,
CROCCP5, RP11-552J9.6, USP17L19, RP11-544A12.5, RP11-700E23.3, TBC1D3P4, RP11-172C16.5, NTF6A, RP13-177J6.1, RP13-177J6.2, OR2W6P, UBE3D, SNRPCP6, RPL7P14, AC073464.4, RP11-434D2.11, MTND4P19, STATH, IQSEC3P1, RP4-533D7.3, AC004911.2, ENOPH1, CNN2P8, SPHAR, OR8B3,
SPATA31A5, PSMD6, AC007064.25, RP11-375A20.1, RPS27P1, RP11-359H3.4, IGHV3OR16-15, HSDL1, RP11-323I15.3, LEO1, THOC7, TEP1, RAB5A, KANSL2, AP4E1, AC084121.17, RBPJP2, WDR70, LARP4, CORO2B, CNN2P6, CDCA4P3, UBE2G1, SLC10A3, OR7E145P,
OR5B1P, YBX1P8, MTCYBP15, ASNSD1, CLRN1, RP11-134G8.2, CUL4AP1, BCAS2, IZUMO3, TBK1, MTCYBP27, MEX3C, ZDHHC23, TSBP1, RPL7P53, PIGFP3, ORC5, RPS3AP39, LYZL4, RP11-174O3.4, HIPK1, RP11-84O12.2, DNAAF2, OFD1P6Y, CCNJ,
RP11-1348G14.7, TRBV6-8, MTND6P7, TRIM51HP, RPL23AP84, CUX1, PPP2R2C, TAF7, PAPOLA, RP11-498D10.8, ANKMY1, UNG, UBP1, MPST, ZNF800, RFWD3, H3P44, PRM1, RNF6, CBLL1, RP13-672B3.2, IKZF4, GAGE12C, GAGE12D, SOCS4,
MYO1A, RP11-652G5.1, SMG8, SIKE1, FKBP4P1, ZUP1, ZSCAN32, PRRC1, MAPK6, OR5B15P, CEP15, EIF5, TMEM184C, CNOT11, ZDHHC20, SIPA1L1, TRIM37, GSKIP, AK3P4, RP11-638I8.1, FBXO11, GOLGA5, PPP3R1, CCNT1, RNF34,
RAD23B, ATF1, RP11-15H7.2, RP11-159H22.1, STARD7, USP39, TMEM185B, RP11-562A8.1, AREL1, SAXO5, BRMS1L, SELENOI, ARCN1, TYW2, MSL3B, VCPKMT, FAF2, ZNF174, ZFYVE19, MYL12B, UBR3, GDPD3, PIP5K1A, HMGN1, PTPN11,
RDM1, FBXO34, DHX9, BBS10, FREM2, ZBTB6, CTC-559E9.12, ZNF354A, PRMT5, DHX15, LNX2, ALKBH1, NCBP1, RNF139, FKBP4, CH17-38B12.4, DCTN5, PPM1D, GEMIN5, ASS1P5, SRSF1, CMA1, RRN3, UBQLN1, USP10,
SRSF9, MAIP1, HNRNPAB, TAF11, COP1, ARPP19, NIF3L1, ORC1, ATP2B1, RPS6KB1, POLE3, TBC1D3P3, COG3, XPOT, UBFD1, USP32, INTS14, NFYA, BZW1, RPE, NUP58, ZBTB49, GZF1, RINT1, RBM12,
R3HCC1L, TIMCC, NANP, RNF4, TOP2B, ZNF146, DMRTC2, ATXN1L, PSMD12, PSPC1, SETD3, OR2B8, RPL23AP45, IL17D, ANKRD18EP, FUBP3, CCT7, CTD-2089O24.2, CNOT8, GRIP1, ZMYND19P1, PPAT, HEATR6, RP11-101E19.8, ZNF410,
CCDC85C, TRIAP1, RPS7P5, CDYL2, OR9A3P, RAD54B, CSDE1, GTF2H1, XPO5, STX6, DDX20, EIF2S1, YWHAZ, TMPO, HSPA8P16, HOXC13, PDCL3, CTNNA1P1, ZBTB9, RP11-702C7.1, RP11-40G16.1, SEPSECS, WDR20, NHP2, NUP153
